Organism: Homo sapiens
Source: Harmonizome dataset GeneRIF Biological Term Annotations
Set type: biological term
Association: gene-biological term associations from literature-supported statements describing functions of genes
Measurement: association by literature curation

Genes (7):
CYP4F3, RLN3, RXFP3, SCN4A, TLN1, VCL, WASF2

Gene set: decribe
